Transcription factor: ZNF598 (zinc finger protein 598, E3 ubiquitin ligase)
Species: Homo sapiens
Database: ChEA3 tissue library, fibroblast
Content: genes co-expressed with the factor in samples of this tissue

Co-expressed genes (300):
PPP1R12C, SCAF1, REXO1, SCRIB, CEP170B, NELFB, GRK2, DGKZ, DVL1, PPP6R1, CAPN15, ERF, U2AF2, GNA11, INTS1, FZR1, MLLT1, BAG6, UPF1, CIC, ACAP3, TMEM259, USF2, MAP7D1, RABL6,
GNB2, AP2A1, ARHGDIA, RAB35, TRAF7, ANAPC2, SLC2A4RG, CSNK1G2, CLUH, PRKCSH, MINK1, PPP1R9B, RAB11FIP3, ZNF865, WIZ, KHSRP, PHRF1, AKT1, KLF16, PIEZO1, ZDHHC8, SYMPK, MTA1, CENPB, HIRA,
DNM2, ATAD3A, SUPT5H, PRRC2A, GSK3A, SLC4A2, UBTF, FBRS, TAOK2, AKT1S1, STRN4, PRKACA, GIPC1, BCAR1, LRFN4, TMEM250, ATXN7L3, CIZ1, MAPKAPK2, RPS6KA4, CDC42BPB, FSCN1, CARM1, ZNF777, TBC1D9B,
MPRIP, EIF4G1, BTBD2, MYO9B, ARHGEF1, EPN1, LMF2, TELO2, PTMS, ZC3H7B, INPPL1, SYDE1, HGS, SENP3, NDOR1, IRAK1, RAVER1, INF2, HNRNPUL1, FKBP10, NACC1, PRR12, ATN1, TBC1D10B, PLEKHM2,
TLE5, ARFGAP1, KMT2B, SF3A2, RRBP1, ACTN4, ABHD17A, SNRNP70, GNB1, ZMIZ2, GLYR1, AP2A2, TSC22D4, CTDNEP1, GNAI2, MGRN1, TNK2, CNOT3, CCAR2, PCNX3, SKI, AP3D1, NEURL4, TNRC18, LEMD2,
VARS1, NIBAN2, CLPTM1, PKN1, MOGS, ZNF512B, CLSTN1, GAK, SCYL1, UBXN6, YKT6, PLCB3, MAZ, FLII, ATXN2L, ARHGAP23, WDTC1, FKBP8, MAP2K2, LONP1, HNRNPUL2-BSCL2, UBN1, FLNA, ZNF316, SRRT,
SF1, GANAB, NCOR2, DAPK3, SART1, DLST, MBD3, RAPGEF1, PES1, SBNO2, RAB5C, ZBTB7B, EHBP1L1, PIP5K1C, PTPA, GTPBP6, PLXNA1, FBXL19, RXRA, SGTA, PLXNB2, NSMF, DBN1, ZNF282, LLGL1,
GDI1, TEKTIP1, LZTS2, VAV2, VASP, ZNF653, SAMD4B, PTBP1, TYK2, MAST2, OTUD5, UBALD1, CACTIN, SLC38A10, MGAT4B, SRC, XAB2, DNAJB2, EVI5L, RPTOR, TCF3, USP20, FURIN, MED24, EXOC7,
PNPLA6, PPP1R18, PSMD3, SBF1, GATAD2A, TFE3, INO80E, COL6A2, SORBS3, TBKBP1, CUEDC1, APH1A, MICALL1, RAB11FIP5, SH3BP5L, ERGIC1, FBRSL1, PGAP6, EDC4, MED25, NUMA1, SMG5, TGFB1, ZNF787, BCL9L,
LZTR1, CHTF8, EEF2, ZNF358, NLGN2, NUCB1, DGCR2, PACS1, STK11, CLCN7, SLC66A2, RNF40, TLN1, CLASRP, MARK2, CDC42EP1, PFKL, EML3, ATP13A1, LRCH4, BAHD1, CNOT12, SH3GLB2, ADD1, ACIN1,
PPP6R2, ELK1, HDGF, CLIP2, CALM3, TMEM240, CPTP, LAMP1, RAI1, ZNF205, PHC2, DLG4, KIF7, STX5, HOMER3, EMILIN1, MYO1C, KLC2, CPSF1, ABL1, SDF4, SEC61A1, PKD1, TNPO2, PLEC,
SH3GL1, LASP1, GRINA, USP5, SLC39A7, SELENON, CDK16, SUPT6H, GPSM1, CTB-50L17.10, RANGAP1, PI4KA, DCAF15, RIC8A, PRPF19, DHX38, SPINDOC, TRIP6, KIF1C, ABCA2, ADAM15, P4HB, CTSZ, AKT2, SF3A1
